Gene set: Benzo(a)pyrene metabolism(Homo sapiens)
Species: Homo sapiens
Database: Harmonizome dataset WikiPathways Pathways
Link: http://www.wikipathways.org/instance/WP696_r72081
Set type: pathway

Genes (9):
AKR1C3, CYP1A1, AKR1C1, CYP3A4, EPHX1, AKR1C4, CYP1B1, AKR1C2, AKR1A1
